Optic atrophy and cataract autosomal dominant
Homo sapiens, Enrichr library Rare Diseases AutoRIF Gene Lists

Set type: genes associated with a disease
Resource: https://amp.pharm.mssm.edu/geneshot/

Genes (11):
- OPA3 (outer mitochondrial membrane lipid metabolism regulator OPA3)
- WFS1 (wolframin ER transmembrane glycoprotein)
- OPA1 (OPA1 mitochondrial dynamin like GTPase)
- NOTCH3 (notch receptor 3)
- COL2A1 (collagen type II alpha 1 chain)
- PAX6 (paired box 6)
- NR2E3 (nuclear receptor subfamily 2 group E member 3)
- MGA (MAX dimerization protein MGA)
- VCAN (versican)
- COL11A1 (collagen type XI alpha 1 chain)
- KCNJ13 (potassium inwardly rectifying channel subfamily J member 13)
